Organism: Mus musculus
Source: Gene Ontology annotations
Aspect: biological process
Evidence codes: IEA electronic annotation

Genes annotated directly (1):
- Mfsd1 (major facilitator superfamily domain containing 1): involved in, IEA

Further genes annotated to more specific terms (5):
Slc15a1, Slc15a2, Slc15a3, Slc15a4, Slc7a11

GO term: dipeptide transmembrane transport
The directed movement of a dipeptide across a membrane by means of some agent such as a transporter or pore. A dipeptide is a combination of two amino acids linked together by a peptide (-CO-NH-) bond.
Identifier: GO:0035442
Synonyms: dipeptide membrane transport
Parent terms: is a oligopeptide transmembrane transport; is a dipeptide transport
Child terms with annotated genes: dipeptide import across plasma membrane (5)
